Organism: Macaca mulatta
Source: Gene Ontology annotations
Aspect: biological process
Evidence codes: IBA biological aspect of ancestor

Genes annotated directly (1):
- SWT1 (SWT1 RNA endoribonuclease homolog): involved in, IBA

GO term: nuclear mRNA surveillance of mRNP export
The set of processes involved in identifying and degrading incorrectly formed or aberrant nuclear mRNPs docked at the nuclear pore complex prior to export to the cytoplasm.
Identifier: GO:0071032
Synonyms: nuclear mRNA catabolic process of mRNAs in aberrant mRNPs; nuclear mRNA quality control of mRNAs in aberrant mRNPs
Parent terms: is a nuclear mRNA surveillance
